microRNA set: negative regulation of myeloid cell differentiation (GO:0045638)
Species: Homo sapiens
Database: miEAA, GO Annotations indirect mature

microRNAs (391):
hsa-let-7a-5p hsa-let-7b-5p hsa-let-7c-5p hsa-let-7f-2-3p hsa-miR-1-5p hsa-miR-100-5p hsa-miR-101-3p hsa-miR-103a-3p hsa-miR-105-5p hsa-miR-107 hsa-miR-1179 hsa-miR-1185-1-3p hsa-miR-1185-2-3p hsa-miR-1226-3p hsa-miR-1236-3p hsa-miR-1238-3p hsa-miR-124-3p hsa-miR-124-5p hsa-miR-126-3p hsa-miR-1262 hsa-miR-1266-3p hsa-miR-1271-5p hsa-miR-1277-5p hsa-miR-1284 hsa-miR-1286
hsa-miR-129-1-3p hsa-miR-129-2-3p hsa-miR-129-5p hsa-miR-1296-5p hsa-miR-1298-5p hsa-miR-1301-3p hsa-miR-1303 hsa-miR-1306-5p hsa-miR-1343-3p hsa-miR-136-3p hsa-miR-137-3p hsa-miR-140-3p hsa-miR-142-3p hsa-miR-145-5p hsa-miR-146a-5p hsa-miR-146b-5p hsa-miR-1470 hsa-miR-147a hsa-miR-155-3p hsa-miR-155-5p hsa-miR-15a-5p hsa-miR-15b-5p hsa-miR-16-2-3p hsa-miR-16-5p hsa-miR-181c-3p
hsa-miR-182-5p hsa-miR-1827 hsa-miR-183-3p hsa-miR-185-5p hsa-miR-186-3p hsa-miR-186-5p hsa-miR-187-5p hsa-miR-18a-5p hsa-miR-1908-5p hsa-miR-190a-3p hsa-miR-191-5p hsa-miR-192-5p hsa-miR-193b-3p hsa-miR-195-3p hsa-miR-195-5p hsa-miR-196a-5p hsa-miR-196b-5p hsa-miR-197-3p hsa-miR-1972 hsa-miR-1976 hsa-miR-19b-3p hsa-miR-200a-3p hsa-miR-203a-3p hsa-miR-203a-5p hsa-miR-204-5p
hsa-miR-205-5p hsa-miR-2054 hsa-miR-20a-5p hsa-miR-20b-5p hsa-miR-21-5p hsa-miR-210-3p hsa-miR-211-5p hsa-miR-214-3p hsa-miR-214-5p hsa-miR-215-5p hsa-miR-216b-5p hsa-miR-217-5p hsa-miR-218-5p hsa-miR-219a-2-3p hsa-miR-22-3p hsa-miR-221-3p hsa-miR-222-3p hsa-miR-23b-3p hsa-miR-24-3p hsa-miR-2682-5p hsa-miR-26a-5p hsa-miR-26b-5p hsa-miR-29a-3p hsa-miR-29b-3p hsa-miR-29c-3p
hsa-miR-301a-5p hsa-miR-301b-3p hsa-miR-301b-5p hsa-miR-302b-5p hsa-miR-302c-5p hsa-miR-302d-5p hsa-miR-302f hsa-miR-30a-3p hsa-miR-3122 hsa-miR-3124-3p hsa-miR-3130-5p hsa-miR-3133 hsa-miR-3138 hsa-miR-3145-3p hsa-miR-3154 hsa-miR-3159 hsa-miR-3162-3p hsa-miR-3163 hsa-miR-3191-3p hsa-miR-3199 hsa-miR-320a-3p hsa-miR-324-5p hsa-miR-329-3p hsa-miR-330-3p hsa-miR-335-5p
hsa-miR-33a-5p hsa-miR-340-5p hsa-miR-342-3p hsa-miR-34a-3p hsa-miR-34a-5p hsa-miR-34b-3p hsa-miR-34b-5p hsa-miR-34c-5p hsa-miR-3606-3p hsa-miR-361-3p hsa-miR-3613-3p hsa-miR-3613-5p hsa-miR-3619-5p hsa-miR-362-3p hsa-miR-3620-3p hsa-miR-3663-3p hsa-miR-3665 hsa-miR-3667-3p hsa-miR-3671 hsa-miR-3672 hsa-miR-3685 hsa-miR-3688-5p hsa-miR-371a-5p hsa-miR-371b-5p hsa-miR-372-5p
hsa-miR-373-5p hsa-miR-378a-3p hsa-miR-384 hsa-miR-3908 hsa-miR-3911 hsa-miR-3913-5p hsa-miR-3915 hsa-miR-3922-5p hsa-miR-3928-3p hsa-miR-3929 hsa-miR-3941 hsa-miR-3960 hsa-miR-421 hsa-miR-424-5p hsa-miR-4256 hsa-miR-4267 hsa-miR-4284 hsa-miR-4287 hsa-miR-4290 hsa-miR-4291 hsa-miR-4310 hsa-miR-4311 hsa-miR-4326 hsa-miR-4421 hsa-miR-4422
hsa-miR-4426 hsa-miR-4469 hsa-miR-4470 hsa-miR-4478 hsa-miR-4479 hsa-miR-4482-5p hsa-miR-4491 hsa-miR-449a hsa-miR-449b-5p hsa-miR-449c-5p hsa-miR-450a-1-3p hsa-miR-4514 hsa-miR-4515 hsa-miR-452-3p hsa-miR-452-5p hsa-miR-4528 hsa-miR-4534 hsa-miR-4634 hsa-miR-4635 hsa-miR-4643 hsa-miR-4647 hsa-miR-4649-3p hsa-miR-4657 hsa-miR-4659a-3p hsa-miR-4659b-3p
hsa-miR-4662b hsa-miR-4667-3p hsa-miR-4668-3p hsa-miR-4680-3p hsa-miR-4685-3p hsa-miR-4687-5p hsa-miR-4690-3p hsa-miR-4692 hsa-miR-4693-3p hsa-miR-4699-3p hsa-miR-4701-3p hsa-miR-4709-5p hsa-miR-4714-5p hsa-miR-4717-5p hsa-miR-4722-5p hsa-miR-4724-5p hsa-miR-4733-5p hsa-miR-4736 hsa-miR-4747-5p hsa-miR-4750-3p hsa-miR-4753-3p hsa-miR-4753-5p hsa-miR-4761-5p hsa-miR-4768-3p hsa-miR-4780
hsa-miR-4797-5p hsa-miR-484 hsa-miR-485-5p hsa-miR-491-3p hsa-miR-491-5p hsa-miR-494-3p hsa-miR-495-3p hsa-miR-497-5p hsa-miR-498-5p hsa-miR-5002-5p hsa-miR-500b-3p hsa-miR-501-3p hsa-miR-5011-5p hsa-miR-502-3p hsa-miR-504-5p hsa-miR-505-3p hsa-miR-506-3p hsa-miR-5088-3p hsa-miR-5091 hsa-miR-512-5p hsa-miR-513a-3p hsa-miR-513c-3p hsa-miR-517a-3p hsa-miR-517c-3p hsa-miR-5193
hsa-miR-5195-3p hsa-miR-5196-5p hsa-miR-5197-5p hsa-miR-541-5p hsa-miR-542-3p hsa-miR-548ac hsa-miR-548ae-3p hsa-miR-548ah-3p hsa-miR-548aj-3p hsa-miR-548am-3p hsa-miR-548aq-3p hsa-miR-548at-5p hsa-miR-548av-3p hsa-miR-548av-5p hsa-miR-548bb-3p hsa-miR-548c-3p hsa-miR-548d-3p hsa-miR-548h-3p hsa-miR-548j-3p hsa-miR-548k hsa-miR-548m hsa-miR-548n hsa-miR-548v hsa-miR-548x-3p hsa-miR-548z
hsa-miR-551b-5p hsa-miR-5580-3p hsa-miR-5586-3p hsa-miR-5587-5p hsa-miR-561-5p hsa-miR-5682 hsa-miR-5685 hsa-miR-5688 hsa-miR-5692a hsa-miR-5699-3p hsa-miR-5739 hsa-miR-603 hsa-miR-607 hsa-miR-6076 hsa-miR-6083 hsa-miR-6132 hsa-miR-615-3p hsa-miR-616-5p hsa-miR-621 hsa-miR-623 hsa-miR-624-5p hsa-miR-634 hsa-miR-644a hsa-miR-646 hsa-miR-6511b-5p
hsa-miR-6512-3p hsa-miR-6513-5p hsa-miR-6515-3p hsa-miR-652-3p hsa-miR-661 hsa-miR-663a hsa-miR-665 hsa-miR-670-3p hsa-miR-6716-3p hsa-miR-6720-5p hsa-miR-6736-5p hsa-miR-6742-3p hsa-miR-6746-5p hsa-miR-6748-3p hsa-miR-6749-3p hsa-miR-6757-3p hsa-miR-6760-5p hsa-miR-6761-5p hsa-miR-6770-5p hsa-miR-6771-5p hsa-miR-6773-3p hsa-miR-6776-5p hsa-miR-6778-3p hsa-miR-6779-3p hsa-miR-6780b-3p
hsa-miR-6782-3p hsa-miR-6783-3p hsa-miR-6787-5p hsa-miR-6790-3p hsa-miR-6797-3p hsa-miR-6801-5p hsa-miR-6807-3p hsa-miR-6808-5p hsa-miR-6809-3p hsa-miR-6811-5p hsa-miR-6821-3p hsa-miR-6832-3p hsa-miR-6835-3p hsa-miR-6836-5p hsa-miR-6838-5p hsa-miR-6841-3p hsa-miR-6849-3p hsa-miR-6852-5p hsa-miR-6856-3p hsa-miR-6864-3p hsa-miR-6865-3p hsa-miR-6868-5p hsa-miR-6871-3p hsa-miR-6875-3p hsa-miR-6879-3p
hsa-miR-6884-5p hsa-miR-6893-5p hsa-miR-6894-5p hsa-miR-7152-5p hsa-miR-7153-5p hsa-miR-7154-3p hsa-miR-7157-5p hsa-miR-7160-5p hsa-miR-718 hsa-miR-7515 hsa-miR-759 hsa-miR-761 hsa-miR-765 hsa-miR-766-3p hsa-miR-766-5p hsa-miR-767-5p hsa-miR-769-3p hsa-miR-7847-3p hsa-miR-7849-3p hsa-miR-7853-5p hsa-miR-7855-5p hsa-miR-7977 hsa-miR-8052 hsa-miR-8054 hsa-miR-8064
hsa-miR-8072 hsa-miR-8082 hsa-miR-8485 hsa-miR-873-3p hsa-miR-873-5p hsa-miR-885-3p hsa-miR-887-5p hsa-miR-888-5p hsa-miR-891a-3p hsa-miR-892b hsa-miR-922 hsa-miR-939-3p hsa-miR-940 hsa-miR-942-5p hsa-miR-96-5p hsa-miR-98-5p
